Set: IBIDS syndrome
Species: Homo sapiens
Database: Enrichr library Rare Diseases AutoRIF Gene Lists
Set type: genes associated with a disease
Resource: https://amp.pharm.mssm.edu/geneshot/

Genes (60):
- ALKBH3 (alkB homolog 3, alpha-ketoglutarate dependent dioxygenase)
- ASCC2 (activating signal cointegrator 1 complex subunit 2)
- ASCC3 (activating signal cointegrator 1 complex subunit 3)
- ATM (ATM serine/threonine kinase)
- BACH1 (BTB domain and CNC homolog 1)
- BLM (BLM RecQ like helicase)
- BRIP1 (BRCA1 interacting DNA helicase 1)
- CCNH (cyclin H)
- CDK7 (cyclin dependent kinase 7)
- CLDN1 (claudin 1)
- COL6A1 (collagen type VI alpha 1 chain)
- CPD (carboxypeptidase D)
- CYP24A1 (cytochrome P450 family 24 subfamily A member 1)
- DDR1 (discoidin domain receptor tyrosine kinase 1)
- ERCC1 (ERCC excision repair 1, endonuclease non-catalytic subunit)
- ERCC2 (ERCC excision repair 2, TFIIH core complex helicase subunit)
- ERCC3 (ERCC excision repair 3, TFIIH core complex helicase subunit)
- FECH (ferrochelatase)
- FGG (fibrinogen gamma chain)
- FLT1 (fms related receptor tyrosine kinase 1)
- FOXO4 (forkhead box O4)
- GJB2 (gap junction protein beta 2)
- GTF2E1 (general transcription factor IIE subunit 1)
- GTF2E2 (general transcription factor IIE subunit 2)
- GTF2H5 (general transcription factor IIH subunit 5)
- ICAM1 (intercellular adhesion molecule 1)
- IGF1 (insulin like growth factor 1)
- IL6 (interleukin 6)
- JUNB (JunB proto-oncogene, AP-1 transcription factor subunit)
- JUND (JunD proto-oncogene, AP-1 transcription factor subunit)
- KLF9 (KLF transcription factor 9)
- LMNB1 (lamin B1)
- MBTPS2 (membrane bound transcription factor peptidase, site 2)
- MNAT1 (MNAT1 component of CDK activating kinase)
- MPLKIP (M-phase specific PLK1 interacting protein)
- MSC (musculin)
- MYC (MYC proto-oncogene, bHLH transcription factor)
- NPS (neuropeptide S)
- PGC (progastricsin)
- PPARGC1A (PPARG coactivator 1 alpha)
- PRKDC (protein kinase, DNA-activated, catalytic subunit)
- PTH (parathyroid hormone)
- RAD1 (RAD1 checkpoint DNA exonuclease)
- RAD51 (RAD51 recombinase)
- RNF113A (ring finger protein 113A)
- RPA1 (replication protein A1)
- SHC1 (SHC adaptor protein 1)
- SIRT1 (sirtuin 1)
- SKIC3 (SKI3 subunit of superkiller complex)
- SPINK5 (serine peptidase inhibitor Kazal type 5)
- SRC (SRC proto-oncogene, non-receptor tyrosine kinase)
- SREBF1 (sterol regulatory element binding transcription factor 1)
- ST14 (ST14 transmembrane serine protease matriptase)
- TAF6 (TATA-box binding protein associated factor 6)
- TF (transferrin)
- TP53 (tumor protein p53)
- VDR (vitamin D receptor)
- WRN (WRN RecQ like helicase)
- XPA (XPA, DNA damage recognition and repair factor)
- XPC (XPC complex subunit, DNA damage recognition and repair factor)
